# VAX2

Organism: Homo sapiens
Source: Harmonizome dataset JASPAR Predicted Human Transcription Factor Targets 2025
Set type: transcription factor
Association: target gene-transcription factor associations predicted using known transcription factor binding site motifs
Measurement: association by computational motif search

Genes (2087):
AKAP17A TMEM225B CACNG8 H4C15 CFAP73 OR8I2 API5 DDI2 GABRA1 OR8H2 OR4K17 CYLC2 ITGA10 COPS2 OR2L5 DUXB OR6C6 OR4Q2 TTC8 CELF5 OPN1MW3 TUSC3 ZFAND2B H3C7 TRAFD1
FCRLB LIPI GRIA1 GRID2 DEFB114 OR8H3 TRPA1 PTPMT1 ZNF160 TAAR8 SLC38A1 CPNE2 OR4F17 FABP9 TRIM64 PITRM1 TAX1BP1 MAPRE2 NPVF STRADB ZFP37 SPATA9 ICE1 ZNF536 SPTA1
GLMN PMEL OR5AR1 DEFB110 OR2L2 OR5T3 PCDHB11 DEFB112 P2RY12 ENAM RPL38 SCPPPQ1 COPS4 CPA4 H2AP CPM SLC44A2 SLC34A2 VAMP7 PP2D1 GPR141 GMNC SLC15A5 OR8U1 HYAL4
GMNN OR10K2 OR4K14 SPRYD4 MEF2C BUB1B-PAK6 ADH7 TAS2R10 CATSPERB SLC9A4 TSPAN19 LRRIQ1 FNDC7 KLHL41 SLC13A1 IFNE SMARCAD1 PLN ZBBX LRRC69 GOLGA8T GOLGA8H GOLGA8J CD200R1 FMO4
GPHRA MMP12 DCN ABCA10 TRIM49D2 OR4M2B TVP23C-CDRT4 RRH KRTAP2-2 OR4S2 OR4P4 NNT OR5AL1 OR4N5 CCR2 MRPS35 OR5D16 OR6C3 OR5T1 OR2T11 MRNIP TM9SF4 DHRS2 TBX5 TRPC6
OR4F15 PCNX4 OR2T5 DNASE2B HIGD1B TACC1 CDC14A LYPLAL1 COQ5 DOT1L HTR3E YY2 PDK4 CST8 FGF12 ZMPSTE24 ASB11 UBA3 ENTHD1 RIPOR1 SLC25A46 ZNF117 ELMOD1 ERV3-1 GOLGA8N
MRPL48 CCDC152 OR52A1 EVI5 NIPSNAP3A RRAGB OR4C6 ZRANB1 IGSF5 HECA RBM33-DT DUSP28 ZFHX4 EYS ETFBKMT SALL4 OR10AG1 UBN2 MAGOHB LRRC70 CNTNAP2 PEX7 MSR1 LYG2 SNRPN
CHGA OR1Q1 LRRN3 RNASE9 COL14A1 SUGCT ACSS3 FABP2 OR4K2 PCDHB14 RBMXL2 OMD THEMIS PCDHA6 S1PR1 EFCAB3 EPYC ANGPTL3 HTR3B STX19 IFNG CRISP2 VSIG2 OR52J3 TSPAN13
TMPRSS11B CRNKL1 OR10A4 IBSP HSD17B2 PIK3C2G ZNF770 SHROOM3 CYTIP CCDC172 TSLIG3B OR51A7 SMIM30 CEP41 PRRG4 DMAC1 OR6C65 CEP290 VCX3B OR9H1 OR2A7 LYRM9 RGS21 OR5D18 NECTIN3
OR5AS1 OR4M1 FFAR4 APOL3 RBM14-RBM4 CASP14 FOSB CARD8 PNKD ATP6V0D2 HTR3A FGB NMS SPSB1 TLE2 UBE2E3 OR4C16 KLRC4 FKBP7 ACSM3 NCR1 CDH15 OR2A12 MED12 SLC1A6
ETFRF1 DNAI7 FAABTP CYP7A1 OR4N2 RFPL4AL1 RFPL4A WDR76 MFAP1 OR10K1 PDE8B OR6Y1 KRT24 CD163 DTHD1 FAM47E-STBD1 HLA-DQB2 RGS1 OR8S1 POSTN CLDN12 ANKUB1 EIF4EBP2 RASSF6 OR2L13
OCLN MTR DDX60L TAAR9 NDNF GJE1 OR5L1 DNM3 ZNF124 GPRC6A CERKL GRWD1 ARHGEF26 MYH4 ZNF681 GNL3 SULT1E1 PCDHA10 LPAR4 TRPM8 MFN1 FRMPD4 CR2 APOOL SLCO1B3
KLB MIPEP CAPN7 DEFB107B PRKG2 OR4K5 OR5H6 IDO2 GZMH NEBL AGR3 HINT3 POLR1B NR2F2 RNF20 PGAP4 PSMA7 TMPRSS11F SMU1 IGSF6 OR1B1 WFDC10A HTN3 ALG13 LURAP1L
PGC PM20D2 AP5M1 SPRY1 OR52N4 JAK2 UGT3A1 SCN3A IL36RN OR2G6 HEPACAM2 PSMC2 OR2J1 ZC3HAV1 SELENOI ITPRID1 TOX4 OR6N1 FCER1A SFTA2 OR10G7 KCNJ2 SLC26A3 DMXL1 TMEM178A
DORIP1 RBMX SRD5A3 SOSTDC1 PLCL2 TMEM156 GNAO1 BCAP29 TFEC SEMA4B CHURC1-FNTB RBM27 CMC2 OTOL1 STEAP2 GIMD1 CD163L1 TMPRSS11D PTP4A1 MON1B POU2F1 SORBS3 OR8B8 XIRP2 SGMS2
SPINT4 MYRFL OR6C2 CYLC1 SLC22A7 EHHADH PCDHGB7 VAPB OR10A7 IL22RA2 PCDHB15 OR1C1 GARIN4 RPS6KB1 MAP3K19 CYP2C19 TUBD1 DTNA OR4C13 ASB15 SNX24 STXBP3 MYH8 SLF1 ZNF596
DSG4 TAFA2 SLC25A38 PTHLH TFAP2D PCDHGB5 IL12B MEP1A PHKA1 YPEL2 TRIML2 AICDA SFRP4 NEDD1 ABCG1 KRTAP21-1 OR2A42 GZMK EFCAB11 TDP1 FUT5 OR4C11 OR52H1 CARD18 OR11H4
SLC9A9 LGSN DDAH1 DTX3L RPE65 WDR7 TCHHL1 CPAMD8 PRR20E GOLGA8B B4GALNT2 GLB1L3 KRTAP20-4 DNAJB13 AGAP4 MAPK4 P2RY13 CNKSR2 SMCP PTPN11 SH2D1A RPAIN RPL6 SH3YL1 OR10H2
KNL1 TEX50 IL18RAP NGLY1 GPC6 OR56B1 LEMD3 MCU RHNO1 PPIAL4E KIFC3 EPHA3 NSUN6 ZP4 SPATS2L NTNG2 ARL5B ING3 IFIT3 GKN2 BRIX1 WDR26 AMPD1 OR4E2 PRSS27
RNF10 NHLH2 OR2K2 FGG BCKDK RNF220 MAGEA4 S1PR3 BICRA ETNK1 PMF1-BGLAP TRIP4 TRAPPC3L PCLAF NDEL1 ABCB1 CPA5 C6orf89 KIF2B SLC5A12 ZMAT4 ZNF519 OR9K2 CUBN KIAA0408
SRI TBL1X NKAPD1 OR4L1 OR2AP1 GOLGA1 GJA8 SCYL2 CLEC17A VPS72 FOXC2 DEFB130A SSU72L6 INVS TSPAN6 FYCO1 OR5L2 GNG11 PCGF6 GFRA1 CD200R1L NKAPL SAMD9L TRIM6-TRIM34 OR2L3
ERCC1 POLR3F OR5I1 GYS2 LUZP2 GUCY2D ERMP1 CASP1 DMAP1 CXXC4 IMMP1L LYRM7 CCNG1 LEKR1 TRPC1 CMKLR2 OR8J3 PCDHGA7 OR2M3 GLRX2 ERMN DSCAM SPINK14 NUDCD1 ZNF664
OPN5 GPR87 MYPN MTFP1 TUT7 LGALS9C LSM6 PFKM GLRX5 HTR4 PM20D1 GEMIN8 TECTB OVCH2 RNF133 AFF1 CRYGS NAPG OR10A3 SYK OR5M3 CSGALNACT2 WDCP TRIM51G ARTN
SLC38A9 RGS18 ADAMTS13 MC2R GTPBP1 GIMAP2 REXO2 CLEC3B IMPG1 SPDYE8 FOXN3 INSL5 CTAGE8 LRRC19 ZNF708 OR9Q2 OR10G3 CHD1L CA1 SLC16A9 TM4SF4 PCDHB6 CD40LG CD1E DYRK1A
LRRTM3 KRTAP22-2 IL9 IL38 RSPH4A BAZ1A SLC2A2 PCDHGA9 STRIT1 CADPS2 GLIPR1L2 DLC1 RTTN GOLGA8Q MGA PPIG MUC15 SMR3A UBQLNL CLEC7A AGPAT5 A1CF GABRG2 MMP10 OR8K1
CLEC2D NMUR2 PRR27 CLCN5 CR1 RFTN2 PCDHGB3 TTC39C KLRC1 ABCC9 NEO1 TAS2R39 GHRHR PABPC5 FMO3 CSN1S1 CLDN14 TNFRSF11B GRAMD2B MIURF SKA3 PI3 DCTN3 ADAM28 NEUROD1
KRTAP4-9 LOC100996750 COL4A2 PCDHB13 IL31RA ITFG1 PRKCH MGAT4C CFI AGXT IFI35 KCTD6 TMEM165 SORBS2 OR4A47 RRM2 FBXO45 RNF125 NOX3 PALMD GULP1 COL28A1 RNF222 EI24 DSPP
NAALAD2 ADH6 B3GNT4 ICOS SEC24C DCBLD1 COLEC10 KLRC2 MS4A3 IGSF23 MCM3AP MALRD1 MINDY2 CFAP300 IFT88 ERVV-1 KLHL15 CAPZA2 PROSER1 SCRN3 PCDHGB4 ATXN7L3B ANGPTL1 ANKRD30B MRRF
MPP2 TMC1 BMP4 CDK10 CEP97 TMEM218 USP53 ADGB MYOM2 SNX7 FDX1 OR4C3 TMEM244 PCDHB3 SOX4 PCDHGA10 IL12RB2 SUMO4 OR6K6 VDAC2 OR6C68 TRPC7 C3AR1 CIRSR MAGT1
ANKAR CARD6 MLANA TMPRSS4 CEP128 KRT28 OR4Q3 DRC8 STS ZIM3 ROCK2 VWA2 DAPK1 APOH CCDC7 HTR2A CD83 FER TMPRSS15 XPR1 IL17F KLHL28 ATG10 PRODH2 GNL2
TMPRSS11E RTCA ITFG2 TRMT11 OR8G1 SERPINA7 GCG HAO1 RMND1 TMEM52B ARRDC3 ZNF718 AKAP1 CETN3 NAMPT KIT OR2A14 YAP1 SLCO1B3-SLCO1B7 OOSP4A DCPH1 TMC5 QPCT GPR65 MRPL15
KLF7 KRTAP19-3 ZKSCAN2 PFDN4 ANKEF1 MRPL54 H2BC4 VWA5A SUCNR1 OR10Z1 NUP214 ZNF518A OR10C1 DTD1 OR5M1 PELI2 LRRC28 SERPINB3 SERPINB4 CFAP126 ARL13A TRAK2 TAAR2 VSTM4 CHRNA9
KRTAP17-1 EPGN COX6A2 AAR2 KERA PLA2G4A CLK4 DEFB113 EXOSC3 GALNT15 ANXA1 DKK2 EYA4 SDC2 CFAP54 UBE2NL PBX1 NECAP1 TRIM40 KCNMB3 PGAP1 GPR52 EQTN NR3C1 PDE6C
OR6C4 KRTAP22-1 AWAT1 RASAL2 PNPLA8 OR52E5 LEAP2 CXCL10 VN1R5 JHY CPHXL KRTAP1-4 OR4D6 MFSD11 TFAP2B APPL2 BAG2 ABCA5 NCK2 SLC39A12 TMTC3 MIER3 PCDHA1 ARHGAP5 CDK7
MNAT1 LECT2 CFAP299 OR14L1 UNC5C HOXA6 RETN SMIM17 CTXN2 OR4K13 SLC31A2 KLF5 PRAMEF17 PLSCR5 MARCKS MRPL40 MRPL47 OR4D10 SMG8 PPP1R3A OR10T2 ARSH GLRA2 SLC25A41 ZNF431
OR5H1 MTNR1B SEMA3C OSTC FPGT-TNNI3K IL21 TYR PARP15 OTOGL C1D ZBTB33 RPL17-C18orf32 NOL6 PEX19 TMEM191B TMEM176A BTN1A1 OR11H6 ZNF18 OR5P3 VPS45 NUBPL IL2 NPIPB3 NPIPB4
METAP2 OR7D4 CYP2C9 SQOR SMIM35 OR8J2 DISP1 REG3A CAPN13 OR2AT4 TMEM106B NCOA7 ZSCAN9 ODAM ACSM5 ZNF214 KCNJ16 GPRASP1 CEP44 RAB14 MSMO1 EAPP RNF185 LMNTD1 SEMA4F
PLPPR4 CHST7 KRT39 IL27 OR4A16 AARSD1 SPECC1 KLRC4-KLRK1 FOXG1 LOC105378220 SARS2 WASF3 FTO TINAGL1 LIPH CDC16 LIPJ DMTF1 MARCHF7 FMC1-LUC7L2 ADAM18 BHMT SPDL1 AADAC CDH19
ICMT CD82 LYZL1 RIOK3 MROH2A RAMP2 SLC10A4 PLXNA2 MAGED4 RPL36 LCLAT1 PMPCB COX7A2 PCDHA8 COG3 LIN28B RPS27L LCE3C AGMO PSG8 NEIL1 TROAP SLC7A2 CCDC74A TIMM50
TARDBP AZU1 CENPO ADRM1 CA3 OR2W3 KCNMB4 JAG1 FFAR3 MLLT3 PARS2 SSBP1 KLRF1 UCMA SELENOW ITGAV STARD3NL FANCC OR14J1 DLX1 CHCHD2 GSTA5 SCO1 UNCX IL15
MS4A1 OR9I1 MPV17L TRIM22 CLPSL1 MSRB3 GPA33 METTL2B NDUFA8 ASB14 NBPF19 IFNAR1 VANGL2 CRYAB PTPRQ OR7C2 CDKL4 L3MBTL1 ASB4 FAM240A FKBP14 HLA-DMB CDC42EP3 FAM204A OR13G1
DCD GLRB NFATC4 ACY1 PCDHGA3 HESX1 RPL4 HDAC1 DEFB119 FUNDC2 ACAD10 AGBL5 BPIFC ADAM20 CEACAM21 CREB5 XPOT RNASEL IQCB1 CENPF MACC1 REPIN1 CDC73 SLCO1B1 HMSD
NME9 DUSP12 IQCJ KRT23 UGT1A3 TMEM176B COL4A6 COL4A5 TAS2R9 MYH15 ZNF585A TMEM126A MYH1 EIF4H BRD3OS FTCDNL1 PSMB1 COBLL1 HFE PAGE5 DBR1 EED POLN APBB2 PSKH2
WDR41 PIH1D2 FBXO38 PAG1 ZNF670 PRSS56 ZFP69 SLC24A4 DCAF8L2 ZNF292 SAYSD1 WFDC11 RAVER2 ANKRD44 VLDLR PLXNA4 CMTR1 HAUS3 HSD3B2 UGT1A5 CRB1 FCGR1A CTR9 RBBP5 MTMR9
RB1CC1 PRPSAP2 SEPTIN14 MRPL58 RARS1 GGA1 NAT9 RAPGEF3 CHMP6 OR7A5 GFRAL APBB1IP GABRR2 NPFFR2 ZNF620 KRT222 EHF GLYATL3 CNBD1 PRKG1 PMEPA1 IFI16 PLGLB2 CLCA4 BCAS4
ZBED3 NUP133 GABRG1 IL33 CD101 SNX12 ZNF619 CTIF DHRS9 RNASE7 ERC2 BRINP2 TNFAIP3 DEFB106A OR13D1 ARHGEF10L SERF1A SERF1B ADAD1 NEU3 BCS1L CUTC ATP11C TRPS1 CFHR3
OR7C1 CSDE1 CXCL11 OSTN ZNF444 RPS8 PRXL2A MARCHF9 DEFB130B SSU72L5 SPATA31F1 SLC38A12 DLGAP5 ZNF674 COL5A2 BDNF NUDT19 TDRKH WASF2 OR5K3 ZCCHC8 PRPS1L1 FASLG GALNTL6 PITPNC1
ASXL3 HSPA4L LHX8 EMB AFF3 FERMT3 OR2M2 ABCB5 TEAD1 TEX15 ALMS1 BPIFB6 EVA1A ZNF2 MPZL3 CELA2B ACSM4 IPO5 PAQR3 PPFIBP1 FSTL5 SULT1C3 DBF4B POLM DEFB105B
FBN2 CPLX4 MPG OR2G3 TPX2 MAGED2 WWTR1 ELK4 ZNF235 ARHGAP11B ASPN ZNF107 OR4K1 GLYAT TPBG SLC35G1 TRIM13 DHDH LCE1F OR11H7 EDA RALGPS2 NKX2-2 PCDHB12 ARID2
FBXW10 NPIPB11 OPN3 OOSP1 PBRM1 PYROXD1 RNF180 TRIM49C OR51M1 PAPOLG HRNR CLDN17 AK5 H3-3A H4C7 CSNK2A2IP LRIF1 FKBP1B MGP IL26 ELP4 WDR11 FANCB HOXA4 SMIM19
RIPPLY2 DCTN6 LRRK2 PCDH10 CCL18 FIBIN UTP14A ARPP19 OXSM OR10R2 CYSLTR1 LAPTM4A BTNL2 ARHGAP24 FLVCR1 OR2T12 TAF7 OR13A1 TYRO3 SEC11C USP30 TRPM3 KIAA0825 TJAP1 OR10G9
AMACR LANCL2 OR4C45 ABRACL TMEM167B RNASE3 TENM3 CACYBP FBXL15 CLCN3 LMBRD1 FCRL5 DLAT DRAM2 ASB18 ZNF41 LMO1 CASP4 ZNF462 ZEB2 OR8A1 TIPARP TAS2R7 TAS2R3 ANGPT2
OR4N4 IFIT1 MYOT SLC11A2 KRTAP15-1 ARFIP1 TNPO1 CFC1 OR52E1 DOK5 PRR23D2 MOSPD2 UFL1 GPR34 RTRAF GET1 PPP4R3C LINC02610 ZNF892 SLC18A1 SCHIP1 SLC35F4 ALDH1B1 MUC7 PAGE2
POLR3B HOOK3 RNLS TCEANC CTNNA3 PREX2 RAP1B MANSC1 NPAT KRTAP21-2 OR2T10 OR8H1 AZIN2 PLGLB1 NOP56 OR10G4 MEST WNT5B PCDHGA12 CNDP2 BSPRY DEFB105A TDO2 NCR2 SPATA6L
HYDIN TTLL3 AOX1 HEPH LEFTY1 PRODH ZNF554 LCOR SDCBP ARSF PBOV1 MT1HL1 HNRNPA1L2 FETUB FAM131A NME5 CABS1 OR5K2 SEZ6 KIAA1586 IMMT ST13 LRGUK ATM ATP13A5
PCDHA7 CCDC81 NPHP1 OR4F6 NT5C3B DEPTOR IL5 PLEKHA6 OR6K3 SLAMF7 UTS2 TMED7-TICAM2 CNGA3 KIFAP3 ZNF705B MFSD1 GAPT OR52E6 USP43 OR2T6 STATH BORCS7 NAXE KMT5C H3C13
DEFB109B PPIAP39 WASH8P VMA22 OR56B2 AZIN1 CTSV PCDH18 OR8B12 SBDS KRTAP19-4 SULF1 NBPF4 CHRFAM7A UGT3A2 ACTR10 FZD2 ANKRD33 UBR1 DNAJB6 FGF7 PHF5A PPP2R3C DIRAS3 OR2J2
MRPL50 COQ10B ENPP4 OR8D2 ANXA10 C1QTNF2 NTPCR ZNF728 OTOA CIMIP7 HEMK2 FUBP3 TMEM252 OR5B2 PHLPP1 MTUS2 TLR10 SEMG1 OR7G2 MMP1 MYCN TNMD NLRP4 DEFB127 OR5A2
SPAG6 IL18R1 MYO1B GTPBP8 GLIS3 HAUS2 OR12D2 ATP1B3 LRRC57 CRISP3 TNFSF15 TRO TXLNB CSRP3 LDHB PLEKHG7 OR5P2 MBNL2 KBTBD11 RAB44 IFT22 SLC25A16 LIX1 DTX4 TBX6
AASDHPPT NPIPB8 CSF1 SHPRH RGMB TMEM106A SNU13 PCNX1 PPP1R2C ITGA1 SIRPA PHF3 OGT WDR49 CLRN3 SMAD5 OR3A1 EXOSC2 PELO LCE2C MAVS SLC19A3 PRCP DEFB126 OTX1
MARVELD2 SRPRB CMSS1 NR4A2 GRPR TAS2R13 FN1 BRI3BP FCGRT GPR21 CCDC141 PXDNL NXPE1 AMBN PLCB1 PCBP2 BPHL SOCS4 PTN LDB2 PANK1 PHB1 ITGAD CFH TTC23
FBXO16 ADGRL2 WDR17 CLEC1B SMARCC1 SERPINI2 DMRTA1 TTC21B ZNF595 ANKS4B CCDC179 LMOD3 TRIM55 SPATA7 SPINK8 HAVCR1 SLC6A15 RNASE12 OR5H15 DYNC2LI1 KLRB1 KLHL8 KRTAP19-5 OLR1 ACRV1
HYLS1 DYTN KRT18 TECRL QSER1 MIPOL1 NDUFAF5 GEMIN2 KCTD4 IFT54 DPH6 PRC1 NLRP11 KRTAP4-8 PCDHGA11 SPAG5 UBASH3B ADCYAP1 XTBD1 OR5M11 SLC39A14 SLC35B1 ZNF691 OCSTAMP PKN2
OR52B4 CA13 OR4C15 ARPP21 OR1L3 SENP5 SAMM50 KRTAP4-11 OTUD6B TNFSF11 CSTL1 CCNB3 CASP8 KRT20 THAP5 RCBTB2 OSBPL1A FPR1 RAB43 PCDHA4 SAXO1 RRAGA PCDHB16 LTBP1 FIG4
SERTAD4 PYDC2 VIM DSG1 ESM1 PIK3C3 HOXC4 TEK TLR4 STK26 FURIN ZFP2 RBM46 ASIC5 MRPS30 ARL14EPL NOSTRIN RPS7 AP1AR CWC22 GPX3 OR10H4 H2AC25 KICS2 MPIG6B
MTLN KDM4F SPATA31G1 ITGA4 PHACTR1 DHRS13 PEX11G OSBP2 CNOT12 CXCR5 TBK1 FZD6 ERP29 KRTAP9-7 ZC3H11B IL23R SCN8A FABP7 OR2J3 CRISP1 ZNF17 TXLNA PAK4 UGT2A2 ARHGAP18
SMC6 VN1R2 KYAT1 VEGFD CHMP7 FOXN2 KRTAP3-1 PDHA2 RFPL4B SCN1A NOBOX PRSS38 CHCHD7 BBOX1 THNSL1 OR52K1 PCDHGA5 ZC3H6 ADAM2 POU1F1 CXCR4 KLHL5 HSD17B12 HSD17B13 ZNF546
GP2 HVCN1 RPA3 ACBD7 BMX TMEM150B ZKSCAN3 GLTPD2 AKR1A1 GSTO1 LARP1B KCTD3 KCTD5 FAM171B COMMD3-BMI1 OR4E1 NABP1 NDUFB5 GORASP2 MMP27 SPINK13 NPIPA5 FAM229B VPS26A OR51L1
MROH2B PLAG1 RDH12 TNFAIP6 TNIP3 FSD2 TAS2R8 ZNF880 GABRA2 SLC30A6 MBD3L5 ZBTB40 OSGIN2 IRAK2 PCDHB8 SLMAP FGL2 SACK1B KDELR2 STK17A UQCRC2 TMEM144 P2RY1 DDX46 SLFN12
ERI1 VMA21 SP140 UBXN4 MYH10 ARHGEF33 PRRT1 DERA OR2L8 CNTN1 GPSM2 F8 VSIG1 TRIM49B BCO2 HSPA4 RPN2 ZNF608 COMMD4 JADE3 GPR32 PRRC2C TCIM ATOSA GARIN1B
PABIR3 KDM1A FUBP1 SAMSN1 SPATA18 WDR19 HSD11B1 F13B DAPL1 FCRL4 MAT1A DAAM1 MAPKAPK5 TTC14 SH3GLB1 RPS26 CHURC1 SERPINB11 COPS7A NXNL2 NSUN4 PTPRZ1 OR6C74 ZNF816-ZNF321P SLTM
TMEM181 DEFB116 TIGAR FAM47B OR10W1 SUN3 OR56B4 DNAJB4 LRRC39 LRRC31 HSFY1 CENPI ZNF765 ITPRIPL1 STK35 BRPF3 NRXN1 MTAP LCN15 TGFBR2 MBTPS2 GNAT3 ROBO2 PIBF1 GPR22
DMRTC1B ZNF816 DOLPP1 TNK1 PAICS USP25 LCE1A OR6C76 RBM11 USP17L11 IFNA1 TMEM14B AKAP9 ZNF99 FRMD7 MRPL1 TMEM232 TVP23B GPR82 RBMS3 PKHD1 TYW1 THBS1 IARS2 CWC27
KRT80 OTOR SPRY3 RRS1 PLPP6 MRTFB PATJ GASK1B TEX46 SPICP3 GPC3 PLD3 CDCA4 HSFY2 KRTAP8-1 UCHL1 SCTR MUC21 WDR54 KIF20B KDM3A PIGA PA2G4 RUNX1 IQCF5
SCYGR2 TRIML1 OR2C3 TRIM4 CAB39 GSTA3 SLC4A4 PLCL1 FSHB ZNF331 CNGB3 SORCS3 SERPINA9 ANKFN1 HTN1 CTTNBP2NL SUPT16H EFCAB9 EFCAB5 OR10J5 CLPS USP17L1 USP17L4 TUBAL3 OR51I2
PSMD9 LPL NLRP1 WDR20 SLC25A24 COPB2 NPR2 POLR1E FAM110B GAP43 NEMF KYNU RGPD1 SPNS1 BIRC3 MNS1 MID2 SNAP23 DSG2 ZNF106 LARS2 TGIF2LY TGIF2LX CASP3 RPAP1
THAP6 ARHGEF7 ZNF280A ZBTB17 TAF6L PRKCI PRKCB EGF GLIPR1L1 DNAL1 GTF2E2 VDAC3 OR6F1 RAB6D IL24 DCT OSTM1 OR5W2 DAZL DTWD1 NDUFA12 ZWINT ATXN1L NR2E1 FAM227B
LYZL4 ADRA1B TGM3 MRGBP NR2F1 CCDC83 SGCA SLC39A13 SLC44A1 C1GALT1C1L TBC1D8B PPIAL4D PPIAL4G PARM1 SPRR1A RNPC3 NXT2 ZNF713 CHGB EHBP1 ANKRD22 GLCCI1 CD274 MAP1LC3C CDK8
AKR1E2 TLR7 GKN1 CDSN ADPRH ATF7IP PCDHGC3 RNF182 TWNK PPIAL4H CHMP1B BCL2A1 BTG4 ASXL1 HMGB4 HOXA1 CLEC4M KCNF1 OR2AK2 PDXDC1 CST9 OR6P1 TMCC2 OR6C75 ZHX2
GNG5 FZD1 DDX5 PRR5L MSTN MMP2 LRIG3 FAM114A2 RNF141 CDC20 TCN1 SNX10 KRTAP13-2 SGCD SNRNP70 EXOC4 SPTSSA VCX USP13 TGFBR1 TJP1 SENP8 CXCL9 OGN MFAP3
MBD3L2 HADHB CCL7 UGT1A7 LRRTM4 CST9L LNP1 ARHGEF4 SUPT6H YTHDC2 IFNA8 PVRIG DNAI2 OR2A5 RTCB NIPA1 OLAH C1QTNF3 FAM186B KRTAP6-1 PPM1A TRIM38 DUSP5 FKBP4 TMOD4
TMOD1 TOMM70 TMEM94 VXN HOATZ EPCIP SNRPD2 PSG5 ANKRD53 MRAP ARG2 OR7E24 UBQLN2 CERS4 KRTAP20-3 CDC5L NSUN7 GPR45 USP32 ASL CHIA GALNT1 DEFB125 NEUROD4 CD38
FAT4 OR4C46 PPP4R2 OR8K5 ABCC1 RTP1 TMC2 VCL CTPS1 RAB3IP WWC1 OR6A2 UBE2F LRRC2 CNN2 PSMC6 ELSPBP1 MYBPC1 RWDD1 ADGRG4 EHD2 BNIP1 ARK2N RNF215 GRHL3
SRSF8 PDILT PEX5 POMP TNFRSF17 CD79A FGGY MAK16 OVOL2 PRPF38A JADE2 TENT2

Link: https://ncbi.nlm.nih.gov/gene/25806
